PMC4017641 F1
Homo sapiens, Enrichr library PFOCR Pathways 2023

Study: PMC4017641
Set type: genes read from a pathway figure of a published paper
Resource: https://pfocr.wikipathways.org/

Genes (14):
- GALNT1 (polypeptide N-acetylgalactosaminyltransferase 1)
- GALNT10 (polypeptide N-acetylgalactosaminyltransferase 10)
- GALNT11 (polypeptide N-acetylgalactosaminyltransferase 11)
- GALNT12 (polypeptide N-acetylgalactosaminyltransferase 12)
- GALNT13 (polypeptide N-acetylgalactosaminyltransferase 13)
- GALNT14 (polypeptide N-acetylgalactosaminyltransferase 14)
- GALNT15 (polypeptide N-acetylgalactosaminyltransferase 15)
- GALNT2 (polypeptide N-acetylgalactosaminyltransferase 2)
- GALNT3 (polypeptide N-acetylgalactosaminyltransferase 3)
- GALNT4 (polypeptide N-acetylgalactosaminyltransferase 4)
- GALNT5 (polypeptide N-acetylgalactosaminyltransferase 5)
- GALNT7 (polypeptide N-acetylgalactosaminyltransferase 7)
- GCNT2 (glucosaminyl (N-acetyl) transferase 2 (I blood group))
- GCNT3 (glucosaminyl (N-acetyl) transferase 3, mucin type)
